# NCIH2023

Organism: Homo sapiens
Source: Harmonizome dataset CCLE Cell Line Gene Expression Profiles
Set type: cell line
Association: gene-cell line associations by differential expression of gene across cell lines
Measurement: gene expression by microarray

disease: adenocarcinoma; non-small cell lung cancer (lung primary) (Cell Line Ontology, CLO_0008039)

High expression (189):
CES1P1, AGFG1, MFF, SFTPD, C5AR1, ADGRG7, RSPO3, EXO1, OPN3, SETD9, C1S, TAF7, PECR, COL4A4, PGD, FGA, OSGIN2, LGSN, SLC16A14, SPRYD7, STGC3, DSTNP2, CYP24A1, FGG, NPFFR2,
HPD, DNAJC25, AFG2A, NPR1, SRXN1, LANCL1, GPBP1, PTGR1, CPS1-IT1, VSIG10L, RAB10, SLC51B, ME1, RPL13P5, CPS1, NPY5R, FGB, MEIOB, SPDYA, PF4, NSUN3, NDFIP1, CHML, DPPA2, CFAP221,
LHX8, SGPP1, MTMR9, BFSP1, TM4SF20, KRT86, SMIM43, GYS2, SNORC, PON3, CABYR, TYMP, NPY1R, GALNT13, SPSB2, PON2, OLFM3, RBP4, NR3C1, CTPS1, SVEP1, VRK2, MARVELD1, TMEM106B, AKR1C2,
SLCO6A1, RASSF9, GLA, CPM, CMBL, FMR1NB, CALCR, ERI1, NEIL3, SLC45A1, C5, AGTRAP, ANKRD29, NTS, SEC14L4, CARD14, HHIPL2, NLRP5, FAM114A2, GGH, DHX29, OTOF, RFK, PINX1, DCAF4L2,
DNTTIP2, CTSB, IBTK, TKT, DIO3, ZNF281, BRINP3, KLB, FBXW5, LINC00473, BAG2, BCHE, COX7B2, EIF5B, DSTN, AVPI1, CSF1, TXNRD1, B4GALNT1, AKR1B10, VTA1, SLC45A4, BLVRB, TLE6, KRT81,
PAQR5, SYCE1, ACADL, GOLM1, OR6W1P, CLDN23, CYP4F11, SPX, UNC93B1, INSYN2A, GPRIN2, MTHFD2L, THSD7A, NPC1, LOC100506325, FBXO27, TXNDC9, IHO1, CBR1, CHRDL2, NCOA7, DHFR2, TCTN3, MTLN, PPP4R3C,
RPGRIP1L, C12orf56, SELENOF, ZNF229, CARD18, SELENOW, ORM2, LAMC3, LOC375196, IAPP, ODR4, FILIP1, FGL1, DACT2, ZNF274, EIF4A3, CSGALNACT1, CXCL5, JAK1, SPMIP8, TBXA2R, TFPI, TAX1BP1, IBSP, NR5A2,
CRISPLD1, C5orf58, SCN1B, TUBA4B, SMAD2, AKR1C1, GCLM, RNF14, SLC16A7, LTBR, INSL4, CENPS, PTGDS, MAP3K14

Low expression (114):
- HSPH1 (heat shock protein family H (Hsp110) member 1)
- GID8 (GID complex subunit 8 homolog)
- DPPA5 (developmental pluripotency associated 5)
- EBP (EBP cholestenol delta-isomerase)
- IGHV2-5 (immunoglobulin heavy variable 2-5)
- C6orf62 (chromosome 6 open reading frame 62)
- MGC16142
- SLC6A12 (solute carrier family 6 member 12)
- FAM193B (family with sequence similarity 193 member B)
- TRAV5 (T cell receptor alpha variable 5)
- TMEM272 (transmembrane protein 272)
- NPBWR2 (neuropeptides B and W receptor 2)
- ARFGAP2 (ARF GTPase activating protein 2)
- PDK1 (pyruvate dehydrogenase kinase 1)
- HK2 (hexokinase 2)
- FCRL1 (Fc receptor like 1)
- WDR97 (WD repeat domain 97)
- RPS6 (ribosomal protein S6)
- ACAT2 (acetyl-CoA acetyltransferase 2)
- TMEM213 (transmembrane protein 213)
- LOC152225
- C15orf32 (chromosome 15 putative open reading frame 32)
- DIDO1 (death inducer-obliterator 1)
- CIRBP (cold inducible RNA binding protein)
- UGT2A3 (UDP glucuronosyltransferase family 2 member A3)
- PLXNA4 (plexin A4)
- TENT5D (terminal nucleotidyltransferase 5D)
- ZNF493 (zinc finger protein 493)
- DRD1 (dopamine receptor D1)
- GPR61 (G protein-coupled receptor 61)
- PRP4K (pre-mRNA processing factor kinase PRP4K)
- CLK1 (CDC like kinase 1)
- MAGEB18 (MAGE family member B18)
- ZNF655 (zinc finger protein 655)
- SUSD6 (sushi domain containing 6)
- ACTR1B (actin related protein 1B)
- RANBP9 (RAN binding protein 9)
- PPEF2 (protein phosphatase with EF-hand domain 2)
- AKT1 (AKT serine/threonine kinase 1)
- FAM184B (family with sequence similarity 184 member B)
- SMARCA4 (SWI/SNF related BAF chromatin remodeling complex subunit ATPase 4)
- VGLL2 (vestigial like family member 2)
- INPP4A (inositol polyphosphate-4-phosphatase type I A)
- HMCN1 (hemicentin 1)
- CCDC158 (coiled-coil domain containing 158)
- KDM4B (lysine demethylase 4B)
- SERTM1 (serine rich and transmembrane domain containing 1)
- HDHD3 (haloacid dehalogenase like hydrolase domain containing 3)
- IRGC (immunity related GTPase cinema)
- ZNF275 (zinc finger protein 275)
- RIPPLY1 (ripply transcriptional repressor 1)
- PLG (plasminogen)
- FIBP (FGF1 intracellular binding protein)
- FCAMR (Fc alpha and mu receptor)
- LINC00324 (long independently transcribed non-coding RNA 324)
- NCBP3 (nuclear cap binding subunit 3)
- OR1F2P (olfactory receptor family 1 subfamily F member 2 pseudogene)
- FRMD8 (FERM domain containing 8)
- GUCD1 (guanylyl cyclase domain containing 1)
- FAM219B (family with sequence similarity 219 member B)
- LINC02878 (long independently transcribed non-coding RNA 2878)
- PWAR5 (Prader Willi/Angelman region RNA 5)
- TAF1 (TATA-box binding protein associated factor 1)
- BRD1 (bromodomain containing 1)
- SUGP1 (SURP and G-patch domain containing 1)
- E2F3 (E2F transcription factor 3)
- BRS3 (bombesin receptor subtype 3)
- SRPK3 (SRSF protein kinase 3)
- LOC100506851 (uncharacterized LOC100506851)
- ITK (IL2 inducible T cell kinase)
- GIMAP6 (GTPase, IMAP family member 6)
- RNF38 (ring finger protein 38)
- SCGN (secretagogin, EF-hand calcium binding protein)
- PKD2L2 (polycystin 2 like 2, transient receptor potential cation channel)
- MACROH2A1 (macroH2A.1 histone)
- PPIL3 (peptidylprolyl isomerase like 3)
- GATAD2A (GATA zinc finger domain containing 2A)
- KAT6A (lysine acetyltransferase 6A)
- EIF1AD (eukaryotic translation initiation factor 1A domain containing)
- LOC100506895
- ABCA13 (ATP binding cassette subfamily A member 13)
- SF1 (splicing factor 1)
- FBXL3 (F-box and leucine rich repeat protein 3)
- PNLIP (pancreatic lipase)
- KRT40 (keratin 40)
- HTN3 (histatin 3)
- PPP6R3 (protein phosphatase 6 regulatory subunit 3)
- TCEAL2 (transcription elongation factor A like 2)
- MAU2 (MAU2 sister chromatid cohesion factor)
- KL (klotho)
- MBD3 (methyl-CpG binding domain protein 3)
- ALKAL2 (ALK and LTK ligand 2)
- FAM53C (family with sequence similarity 53 member C)
- MAP2K1 (mitogen-activated protein kinase kinase 1)
- LRIT1 (leucine rich repeat, Ig-like and transmembrane domains 1)
- MYCBP2 (MYC binding protein 2)
- STK11 (serine/threonine kinase 11)
- PPP1R10 (protein phosphatase 1 regulatory subunit 10)
- TTLL11 (tubulin tyrosine ligase like 11)
- CALHM4 (calcium homeostasis modulator family member 4)
- ANKRD13D (ankyrin repeat domain 13D)
- SLC35F4 (solute carrier family 35 member F4)
- NFRKB (nuclear factor related to kappaB binding protein)
- FOXO3 (forkhead box O3)
- REXO1 (RNA exonuclease 1 homolog)
- CYP4Z2P (cytochrome P450 family 4 subfamily Z member 2, pseudogene)
- MS4A15 (membrane spanning 4-domains A15)
- LINC00320 (long independently transcribed non-coding RNA 320)
- PSMA3-AS1 (PSMA3 antisense RNA 1)
- MAX (MYC associated transcriptional regulator X)
- OR2M4 (olfactory receptor family 2 subfamily M member 4)
- TCF21 (transcription factor 21)
- ZNF75D (zinc finger protein 75D)
- PDLIM4 (PDZ and LIM domain 4)
